DUSP5
Homo sapiens, miEAA, miRTarBase mature

microRNAs (21):
- hsa-miR-924
- hsa-miR-3912-5p
- hsa-miR-222-5p
- hsa-miR-32-5p
- hsa-miR-335-5p
- hsa-miR-181c-5p
- hsa-miR-26a-5p
- hsa-miR-203a-3p
- hsa-miR-16-1-3p
- hsa-miR-92b-3p
- hsa-miR-25-3p
- hsa-miR-27a-3p
- hsa-miR-181b-5p
- hsa-miR-181a-5p
- hsa-miR-181d-5p
- hsa-miR-302a-5p
- hsa-miR-363-3p
- hsa-miR-27b-3p
- hsa-miR-92a-3p
- hsa-miR-627-5p
- hsa-miR-367-3p
